spinal cord neural plate
Danio rerio, Alliance of Genome Resources curated wild-type expression

Portion of the posterior neural plate that gives rise to the spinal cord neural keel.

Identifier: ZFA:0007021
Parent terms: is a anatomical entity; is a portion of tissue; part of posterior neural plate
Aspect: zebrafish anatomy

Genes expressed here (14):
- boc (BOC cell adhesion associated, oncogene regulated): (Segmentation:5-9 somites, RNA in situ) PMID:21115611; (Gastrula:Bud, RNA in situ) PMID:21115611
- dact1 (dishevelled binding antagonist of beta catenin 1): (Gastrula:Bud, RNA in situ) PMID:15539487
- otx2a (orthodenticle homeobox 2a): (Gastrula:Bud, RNA in situ) PMID:8619954; (Gastrula:90%-epiboly, RNA in situ) PMID:8619954
- ebf2 (EBF transcription factor 2): (Segmentation:5-9 somites, RNA in situ) PMID:9784615
- meis2a (Meis homeobox 2a): (Segmentation:1-4 somites, RNA in situ) PMID:11684652
- meis3 (myeloid ecotropic viral integration site 3): (Segmentation:1-4 somites, RNA in situ) PMID:11684652; (Segmentation:5-9 somites, RNA in situ) PMID:11684652
- olig2 (oligodendrocyte lineage transcription factor 2): (Segmentation:1-4 somites, RNA in situ) PMID:12167410
- hnf1ba (HNF1 homeobox Ba): (Gastrula:Bud, RNA in situ) PMID:15175248; (Segmentation:1-4 somites, RNA in situ) PMID:11731484; 1 more
- mnx2a (motor neuron and pancreas homeobox 2a): (Gastrula:Bud, RNA in situ) PMID:15063174
- irx4a (iroquois homeobox 4a): (Gastrula:Bud, RNA in situ) PMID:16217788
- btbd6a (BTB domain containing 6a): (Segmentation:1-4 somites, RNA in situ) PMID:20080956
- unc119b (unc-119 lipid binding chaperone B): (Segmentation:5-9 somites, RNA in situ) PMID:31055152
- nkx2.2a (NK2 homeobox 2a): (Segmentation:5-9 somites, RNA in situ) PMID:21115611
- cdx4 (caudal type homeobox 4): (Gastrula:Bud, RNA in situ) PMID:17507415
